# histone methyltransferase activity (H3-K79 specific) (GO:0031151)

Organism: Caenorhabditis elegans
Source: WormEnrichr library GO Molecular Function AutoRIF Predicted zscore
Set type: genes predicted for the term from their co-expression with genes already linked to it

Genes (200):
adr-1, alg-2, amx-1, ani-1, ari-1.2, asd-1, attf-2, atz-1, B0205.1, bath-9, baz-2, bet-2, bir-1, bmk-1, bra-1, brc-1, brf-1, bub-3, C01G6.3, C02B10.4, C04A11.2, C05D9.7, C06E1.1, C07D10.5, C17E4.20,
C35E7.5, C36B1.14, C39B5.2, C47E8.4, capg-1, capg-2, ccep-97, cdc-25.2, cdc-5L, cdk-1, cdk-4, cdl-1, cdt-1, cec-4, cec-5, cec-8, ced-4, ced-9, ceh-83, chd-3, chdp-1, cht-1, citk-1, citk-2, cnt-2,
coh-1, ctr-9, cya-1, cyb-1, cyk-4, die-1, div-1, dnj-23, dpff-1, dpy-26, dscc-1, dsh-2, E02D9.1, EEED8.15, efl-1, elof-1, emb-5, epg-2, erh-2, F12F6.1, F16B12.6, F28H6.4, F33E2.5, F33H2.3, F36D3.1,
F44F1.6, F52D10.2, F54D5.5, fbxc-51, fcd-2, flh-1, flh-3, fzy-1, gei-4, gei-6, gfl-1, ham-3, hasp-1, hcp-6, hda-3, hel-1, his-72, hlh-2, hmg-1.2, hrpa-1, hrpf-2, hst-6, htz-1, icp-1, inx-2,
inx-3, isw-1, jhdm-1, jmjd-2, K04G7.1, kbp-2, kle-2, knl-2, lag-1, let-418, lido-9, lin-35, lin-37, lin-53, lin-54, lin-65, lsd-1, lsy-12, lsy-2, M02D8.3, mcd-1, mcm-3, mcm-7, mdf-2, mes-4,
mig-14, mis-12, mrg-1, ndc-80, nono-1, nrd-1, nrde-3, orc-4, pabp-2, panl-3, pap-1, pbrm-1, pcmd-1, pcn-1, pen-2, penr-1, phf-10, pig-1, pola-1, pri-1, prp-8, R09F10.3, rad-54.L2, rbr-2, rfc-3,
rif-1.1, rnp-6, rsp-2, rsp-6, rtfo-1, scc-1, sdc-1, set-1, set-10, set-21, sex-1, sftb-1, ska-1, skp-1, smc-3, sms-2, snfc-5, spdl-1, spr-3, swan-1, swsn-1, swsn-2.2, swsn-4, swsn-6, swsn-7,
swsn-9, sys-1, T05H10.4, T05H4.11, T26C12.3, tag-294, tam-1, tba-1, teg-4, top-1, top-2, tost-1, ubc-3, unc-37, ung-1, W05H9.2, xnp-1, xpo-1, Y42H9AR.4, Y82E9BR.1, Y82E9BR.17, zen-4, ZK1053.4, ZK154.5, ztf-18
